Organism: Homo sapiens
Source: Harmonizome dataset GEO Signatures of Differentially Expressed Genes for Diseases
Set type: disease perturbation
Association: gene-disease associations by differential expression of gene following disease perturbation
Measurement: gene expression by microarray

Increased expression (300):
PTPRF, BEX4, SMARCA5, HNRNPH1, HPCAL1, PLA2G7, LGALS3BP, UTP18, NLK, BLNK, PLS3, AOAH, SLC12A3, RHOD, PTDSS1, PLSCR1, IARS1, TMPRSS2, TUBA1C, SLC4A1, HNRNPUL2, ERMP1, TACSTD2, ERRFI1, DDX19A,
SLC4A3, MFGE8, RAF1, MACIR, SGTA, SLC25A17, DIPK1B, SLC29A1, RNASE4, GIMAP4, TMEM205, RCC1, NFE2L2, CD99L2, PSME3IP1, PSAT1, ATP6V1H, RAMP2, GLRX, FKBP10, KITLG, SLC60A1, COPS5, PKM, DPP7,
ANXA4, ANXA6, TCEAL9, NECTIN2, SLC7A9, ACTN1, DPM2, IER3, PROM1, PRKD1, ANG, UBA1, CDC26, PRKAB1, NAE1, SPRED2, SERPING1, DAP, MOB1A, RBMS1, KCNJ1, COPB1, ACTG1, STX4, PROS1,
VMP1, SOX13, TUBA1A, CAPN10, SERPINA1, ITPKB, PPP6R3, STX7, USO1, ST3GAL6, CDO1, RPUSD4, PTP4A2, LAMP1, HLA-A, SERPINB9, NCKAP1, PDLIM4, FBXO9, PLA2G4A, BECN1, COLGALT1, NQO1, FGF9, FKBP9,
NF2, YLPM1, CLTC, ALDH1A1, ATP6V1D, COPA, RAC1, SMAD2, LAPTM4B, PTS, MRFAP1, ABHD16A, CSTF2T, PFKP, RAB25, MDFIC, EFL1, VPS26C, AIP, RALA, ELP3, IPO7, PLBD1, MBTPS1, SLC23A2,
WIZ, VEGFB, STXBP2, PLAC8, RXRA, TXK, VPS37C, COMMD7, CYP24A1, SPATA13, MTM1, PAIP2B, UNC119B, UTP4, CDC42SE1, SEC22B, CSTF1, XPC, RNF149, SEC61A1, C9orf72, LENG9, VTA1, B4GALT6, PELO,
SCAMP1, DDX39B, AP3D1, SNIP1, NUMB, SALL3, PKIG, ARID2, HMOX1, SSBP2, SMPDL3A, ACSL4, ZNF207, NBN, CNOT4, RTN4, ARHGEF5, KIT, RPIA, NCOR1, HIF1A, NFKBIA, MYORG, NRP1, CD59,
JAGN1, CXXC5, MID1IP1, DYRK1A, G6PC1, RELL1, MED20, LYN, GIT1, ATP1B3, ETV1, ATP4A, MTIF2, PRKCD, PLCG2, MVP, PTDSS2, ATP13A3, BTG2, SCG5, PPIA, CLDND1, MAN2A1, MTSS2, DFFA,
CARM1, CTSC, CREM, WDR26, XBP1, FJX1, USP3, AP1AR, NSUN2, ELF4, PRKCA, HOXB2, ADPRH, FAM13B, ABLIM1, TTR, TAPBP, ARL4C, RASA1, NSUN4, EPB41L2, TRIM21, YWHAQ, TCOF1, INPP5J,
LRRFIP1, PCID2, RRS1, NEK6, SRM, RALB, PRKCE, PTK2B, PIP4K2C, RNASEK, GRK5, STAT3, CAPN6, KLF7, HOXA5, ALDH2, ELAVL1, THBD, BCL2, KRTCAP2, FUBP1, SLC35A1, BCAP31, ECI1, PITPNA,
SPTLC2, C1QC, RAB5A, INTS4, EIF3A, PRUNE1, MAP2K6, GAS6, CYB561, MMP14, ABCD3, HOXB6, INHA, PNPT1, NPTX2, EIF1AX, CD74, SLC35E1, TSNAX, TSPAN7, ORMDL2, AZGP1, STUB1, HES1, SREBF1,
SCARB1, NFKB1, SIM1, MECP2, LPCAT3, GINM1, ZFP36, BET1L, SMYD5, PRPS1, ALDOC, NAB2, PIP4K2A, UBQLN2, PLRG1, RRAD, ZNRF1, NUCB1, FMNL3, KRT31, ADGRL1, TPRG1L, DAZAP2, MFNG, SURF1

Decreased expression (300):
KL, CA14, HAGH, NDRG1, NUS1, HBS1L, COQ5, RAB5IF, LARS1, ACOT13, ATP5F1C, PDZK1, COX6A1, EIF2B1, ABHD5, NDUFA5, MARCHF6, XPR1, ANKRD33B, SLC26A1, NDUFB5, BPNT2, RPL7A, AFM, CD63,
ATP6V1C1, APP, CDAN1, OGA, TXNDC12, RMND5A, LAMP2, ANK3, IRX3, DNASE1, UBQLN4, SLC34A1, CMBL, ARHGEF7, CLTB, SFXN1, SLC35B1, NFS1, PTCD3, ANPEP, PSMB7, EDEM2, MAN1A1, LIFR, FAM107B,
POLR2J, ANAPC11, MRPL18, COPS9, UQCR10, CA2, DNAJA3, CLCN3, CSNK2A2, CNOT1, ELOC, SQLE, ANKRD13C, PIGA, ADIPOR2, PTTG1IP, SLC2A2, GATAD2A, ALDOB, PICK1, COL4A2, IL17RA, LAMTOR3, TFCP2, POR,
LPIN1, MPV17, CMIP, RNASEH2B, RAB5C, KIF1C, PTPRB, ZDHHC16, PDGFA, ADH5, GNE, RARS2, NME6, STOML2, NDUFB9, C5orf15, SARDH, COPS4, RWDD4, WDR1, PIK3CA, MAPT, ARL6, ATP6V1B2, LRRC59,
MXI1, KIF22, INPP5K, SUSD4, NDUFB11, NDUFS6, SLC66A2, GALNT11, MOCS2, ZNF639, SCAMP2, TMEM106C, CMPK1, SLC6A13, TADA1, MFSD1, ABCG2, MARCHF5, POLR1H, RPS26, TAF9, VEGFD, MRPL21, TERF2, AMFR,
EPN1, PURA, WDR81, CD320, SPA17, RP9, TSFM, FYTTD1, HPF1, CDKN1A, CDT1, HIGD2A, ALDH7A1, F3, AADAC, SORD, PAH, ETHE1, YBX1, JUND, AMZ2, MCFD2, PSMA4, USP6NL, HTR1D,
AMMECR1L, ABHD14A, CALB1, H2AZ1, RAB4A, PCBD1, CCNDBP1, GLP2R, EEF1AKMT1, PRDX1, SLC35D1, GFM1, SLC38A10, ELOVL1, DAB2, HINT1, PABPC1, TXNRD2, FAM171A1, BTF3, ACTR1B, LOC102288414, NRAS, CA4, NPY,
NEURL4, TEF, PALM, PPP2R5A, UNC119, BNIP3L, GPD2, TRAK1, RFNG, ESD, PPIF, SLC25A36, B9D1, CLRN3, DUSP2, GCSH, LRBA, SLC20A1, CYFIP2, VLDLR, COL4A1, COPS3, NUDT9, DTYMK, RIMOC1,
DLD, ENTPD5, FAM20C, RPL6, SRCAP, RNF8, PVALB, DUSP11, COL8A1, SUN2, UGT2B10, NPNT, GNL1, UTP20, DERL1, CCT4, ACADM, HSCB, WWP2, DBI, VPS16, INPP1, SMU1, NDUFS3, EIF4E2,
METTL9, COX7A2, RFC5, CHPT1, EPS8, UBE2R2, MAP3K5, ADCY9, IL10RB, GAS2, MTX2, IFT172, PIGF, TGDS, MRPS26, NPHP1, PDHB, ACOT9, MBD4, LRP2, EXT1, LRPAP1, CCNG1, DIPK2A, POLR2I,
LIPA, MRPL43, EFNB1, DCN, PPP3CA, FHL1, ERCC5, DCUN1D5, LDHA, NDN, UBE2K, GRB7, SDHAF1, MIOX, ARL2BP, GUCA2B, HUWE1, MRPL30, HCN3, PDPK1, MDH2, LONP2, TTC7B, RAB3IP, ACP1,
APRT, PAIP2, SLC4A4, PDHA1, UBR3, ZMAT3, PCYT1A, SLC39A6, SERP1, JKAMP, TXNDC17, TDP2, HSPB2, PCBP2, RAD50, DAO, HELB, SIVA1, LMO1, HASPIN, PARL, SELENBP1, KYAT3, PCYOX1, GPC4

Gene list: Familial hypophosphataemic rickets_Renal Tissue_GSE868
Study: GSE868
Link: http://www.ncbi.nlm.nih.gov/geo/query/acc.cgi?acc=GSE868
